Gene set: HIF-1 signaling pathway
Species: Mus musculus
Database: Enrichr library KEGG 2019 Mouse
Set type: genes taking part in a curated pathway
Resource: https://www.kegg.jp/

Genes (104):
Akt1, Akt2, Akt3, Aldoa, Angpt1, Angpt2, Angpt4, Arnt, Bcl2, Camk2a, Camk2b, Camk2d, Camk2g, Cdkn1a, Cdkn1b, Crebbp, Cul2, Cybb, Edn1, Egf, Egfr, Egln1, Egln2, Egln3, Eif4e,
Eif4e1b, Eif4e2, Eif4ebp1, Elob, Eloc, Eno1, Eno1b, Eno2, Eno3, Eno4, Ep300, Epo, Erbb2, Flt1, Gapdh, Gapdh-ps15, Hif1a, Hk1, Hk2, Hk3, Hkdc1, Hmox1, Ifng, Ifngr1, Ifngr2,
Igf1, Igf1r, Il6, Il6ra, Inhca, Ins1, Ins2, Insr, Ldha, Ltbr, Map2k1, Map2k2, Mapk1, Mapk3, Mknk1, Mknk2, Mtor, Nfkb1, Nos2, Nos3, Nppa, Pdha1, Pdha2, Pdhb, Pdk1,
Pfkfb3, Pfkl, Pgk1, Pik3ca, Pik3cb, Pik3cd, Pik3r1, Pik3r2, Pik3r3, Plcg1, Plcg2, Prkca, Prkcb, Prkcg, Rbx1, Rela, Rps6, Rps6kb1, Rps6kb2, Serpine1, Slc2a1, Stat3, Tek, Tfrc, Timp1,
Tlr4, Trf, Vegfa, Vhl
